Organism: Homo sapiens
Source: Enrichr library BioPlex 2017
Set type: proteins that physically interact with the named protein or belong to its complex
Resource: http://bioplex.hms.harvard.edu/

Genes (36):
TIMMDC1 MARVELD2 COA1 NDUFA3 NDUFS3 NDUFB1 MGME1 ASPH VIPR2 GFM1 MT-ND1 PPP2R2D ACADVL MTIF2 CLPP NDUFS7 C3AR1 FAF2 MT-ND4 ABCC10 TIMCC LPAR1 CD93 IPPK NDUFAF1
NDUFA13 NDUFA8 NDUFB5 CLEC5A TMEM126B NDUFS8 NDUFAF4 NDUFC2 NDUFB8 P2RY12 ACAD9

Gene set: ECSIT
